microRNA set: VEGF-A complex (GO:1990150)
Species: Homo sapiens
Database: miEAA, GO Annotations indirect mature

microRNAs (126):
hsa-miR-1-3p hsa-miR-1-5p hsa-miR-101-3p hsa-miR-101-5p hsa-miR-106a-5p hsa-miR-106b-5p hsa-miR-107 hsa-miR-1252-3p hsa-miR-125a-3p hsa-miR-125a-5p hsa-miR-126-3p hsa-miR-126-5p hsa-miR-1277-5p hsa-miR-1293 hsa-miR-133a-3p hsa-miR-134-5p hsa-miR-140-5p hsa-miR-141-5p hsa-miR-145-5p hsa-miR-147a hsa-miR-150-5p hsa-miR-15a-5p hsa-miR-15b-5p hsa-miR-16-1-3p hsa-miR-16-5p
hsa-miR-17-5p hsa-miR-181a-5p hsa-miR-185-5p hsa-miR-186-5p hsa-miR-195-5p hsa-miR-199a-3p hsa-miR-199a-5p hsa-miR-200b-3p hsa-miR-200c-3p hsa-miR-203a-3p hsa-miR-205-3p hsa-miR-205-5p hsa-miR-206 hsa-miR-20a-5p hsa-miR-20b-5p hsa-miR-21-5p hsa-miR-296-5p hsa-miR-297 hsa-miR-299-3p hsa-miR-29a-3p hsa-miR-29b-3p hsa-miR-29c-3p hsa-miR-302d-3p hsa-miR-3126-5p hsa-miR-3163
hsa-miR-320a-3p hsa-miR-329-3p hsa-miR-330-3p hsa-miR-335-5p hsa-miR-34a-5p hsa-miR-34b-3p hsa-miR-361-5p hsa-miR-362-3p hsa-miR-363-5p hsa-miR-3646 hsa-miR-3662 hsa-miR-369-3p hsa-miR-372-3p hsa-miR-373-3p hsa-miR-374a-5p hsa-miR-374b-3p hsa-miR-374b-5p hsa-miR-378a-3p hsa-miR-383-5p hsa-miR-3924 hsa-miR-3941 hsa-miR-410-3p hsa-miR-423-3p hsa-miR-424-5p hsa-miR-4263
hsa-miR-429 hsa-miR-4483 hsa-miR-4497 hsa-miR-451b hsa-miR-4524a-5p hsa-miR-4524b-5p hsa-miR-4719 hsa-miR-4735-5p hsa-miR-4789-5p hsa-miR-495-3p hsa-miR-497-5p hsa-miR-503-5p hsa-miR-504-5p hsa-miR-5193 hsa-miR-520g-3p hsa-miR-520h hsa-miR-567 hsa-miR-568 hsa-miR-5682 hsa-miR-5688 hsa-miR-5692a hsa-miR-5692b hsa-miR-5692c hsa-miR-5694 hsa-miR-576-5p
hsa-miR-598-5p hsa-miR-603 hsa-miR-646 hsa-miR-660-3p hsa-miR-670-5p hsa-miR-6745 hsa-miR-6748-5p hsa-miR-6756-5p hsa-miR-6759-5p hsa-miR-6766-5p hsa-miR-6769a-5p hsa-miR-6769b-5p hsa-miR-6793-5p hsa-miR-6838-5p hsa-miR-6870-3p hsa-miR-6871-3p hsa-miR-6873-5p hsa-miR-6875-5p hsa-miR-7-1-3p hsa-miR-7-2-3p hsa-miR-718 hsa-miR-8485 hsa-miR-9-5p hsa-miR-93-5p hsa-miR-942-3p
hsa-miR-95-5p
